# Cerebellar Diseases

Organism: Homo sapiens
Source: Harmonizome dataset CTD Gene-Disease Associations
Set type: disease
Association: gene-disease associations by manual literature curation
Measurement: association by literature curation

Genes (507):
NOS1, AHI1, PTF1A, RPGRIP1L, TINF2, CASK, CYP3A4, GSTP1, ABCB1, BCL2, ABCG2, CAT, VEGFA, ABCC2, CYP2C9, TAGLN, BAX, GFAP, PRL, IL6, CASP3, HMOX1, ABCC1, ABCC3, CXCL8,
NR1I2, TNF, CYP1A1, RELA, AKT1, CYP2D6, CYP1A2, FOS, BDNF, SOD2, DDIT3, GAD1, NRP1, NR3C1, IFNG, POR, MAPK8, TP53, AVP, EGR1, MAPK3, JUN, MAPK1, GAPDH, CCND3,
CYP2B6, KCNH2, ALB, ALDH1A1, CASP8, SLC22A5, DUSP1, F3, GRIA2, CCL2, GRIK2, GSTM1, ATF3, CYP2C8, PARP1, CALR, RGS2, JUNB, MAP2, PRKCZ, CYP3A5, CFLAR, FOSL2, NQO1, GADD45A,
TGFB1, DRD1, CDK5, NUPR1, ATP5F1B, COL1A1, TNFSF10, TPI1, S100A4, CKB, PDE4B, BCL2L1, GCLC, NR1I3, HIF1A, ITPR1, DEPP1, FAS, TNFRSF10B, IL2, F2, MBP, SLC2A3, ASAH1, CYP2E1,
ALAS1, SLC25A4, FOSB, HSPD1, TNNI3, AHNAK, GPX1, DHFR, GABRB3, SLC17A6, ATF5, PIK3R1, NOS2, NOS3, CDKN1A, NDRG2, BNIP3, PLA2G4A, PRKCE, PENK, PPP3CA, PER1, CYP2C19, GSR, RGS4,
INA, TKT, MAP2K2, TUBB3, COX6A1, HPRT1, CEBPB, CYP1B1, ABCC6, ANXA4, KRT8, ODC1, NFKB1, AFP, PKP2, TGFB2, RHOQ, GRINA, PLPP3, MAOA, PPP1R1B, PTK2B, GATA3, INHBE, TCF7L2,
CCNE1, CAMK2A, ST13, UCHL1, PLCXD1, HMGCS1, ID2, GCLM, DRD2, HIGD1A, UNG, EPHX1, IL1B, KLF9, UCP2, ISLR, SRGN, RGS13, IGFBP2, NEFH, COL1A2, SLC1A2, PRKACB, FOXO1, IGF1,
EIF4A1, GTPBP1, RAB31, LSS, ABCC4, CASP9, FMO1, NR2F1, PBX3, CCL4, BARD1, NINJ1, GUCY1B1, SRM, TK1, FKBP5, TFDP1, WIPI1, CTSL, GSK3B, SLC22A2, PLTP, CAMK2B, FSHB, TNFSF9,
SLC2A1, DCAF8, PRNP, HTRA1, HSPA8, PNP, KRT17, CES2, NUCLEOLIN, MYBL2, PLAT, G6PD, BMP2K, PLOD2, BCAT1, ACACB, GABRA1, GJA1, MAP3K8, GLUL, PFDN5, KLK6, NPPA, YWHAE, S100A8,
FGF2, TNFRSF11B, CUL4A, GRIK5, ANXA2, RHOA, LPIN1, HSPA5, CIRBP, EGR3, CCND1, CYBA, ATP1B2, EOMES, TYK2, VCAM1, RORA, SCD, CCNG1, TAP1, NES, BCL6B, RB1, SOD1, E2F8,
MDM2, GRB7, RRM2, GATA4, EIF5, TH, GNAT1, SLC1A3, IFIT1, COL3A1, FUCA1, LRBA, CXCL10, NPY, ICAM1, GAL, UGCG, GDPD3, HSP90B1, STAT3, HERPUD1, ARC, BID, RXRG, FYN,
CRYAB, PCK1, DDR2, CLTB, DDAH2, PLCG1, DNMT3B, XBP1, SLC20A1, ERBB2, MYO6, PDLIM2, CTSB, TXNRD1, MAPT, NR1D1, BST2, PTPN3, PRKCI, TANK, ATF4, PTH, CPT1A, EEF1A1, ACTR3,
UBE2D2, FN1, MAPK14, NCF2, CDC42, HTR2C, MARCKS, CD44, SLC22A3, BAG3, CDKN2C, DACT1, IGF1R, CYP51A1, GAP43, MAP3K5, ARHGEF7, ATP5F1D, PTPRO, AGT, CYP2A6, SLC13A2, LRRFIP1, PPARG, FNBP1,
ARF1, GART, CLIC1, CAVIN3, CREB1, SLC4A8, NFKBIA, CDC25B, ATP1A1, EGFR, SP3, TGFBR3, TFAP2A, AK3, IL4, ENC1, CYP24A1, DSC2, FADS2, GRIN3B, NCAN, HOXB4, TSHB, TMEM108, TYMS,
ACAA1, OGA, ACHE, EIF3B, CRIP1, AKR7A3, ORM1, APOA4, MT1A, CALM2, ALDOA, CTNNB1, IGFBP3, AP2S1, OCLN, HAND1, ENPEP, STOM, CCNL1, CITED2, UBE2C, LSP1, MSMO1, KCNJ8, PCDH7,
UGT2B17, TIMP1, KCNN2, GRIN2A, WFDC2, GPAT3, EIF2AK3, RAMP2, SPON1, GOLGA8A, SRC, COX5A, ISYNA1, TP53INP1, INSR, BIRC5, CDKN1C, CASP7, PTGS2, GRIN2B, GOT2, GABRA2, ENPP1, IRF9, PDLIM7,
PKNOX2, HDGFL3, EMC9, BGLAP, SYT13, FGFR1, SLC75A1, NGF, MAP2K1, CAMK4, CSRP3, MKI67, OAT, RPS6KA1, CDKN1B, PEX1, TAF5L, BMP4, BACH1, PA2G4, GAD2, TUBA4A, MAP1B, PTEN, TOP2A,
PRDX2, PDK4, HPS1, GADD45G, ADAT2, NR0B2, LOX, PRPF18, CREB3, RBBP4, MYC, S100A9, LUM, EDNRA, VIM, CLU, LDB2, ITGB5, ACOT1, RND2, WARS1, GABRB1, NCOA3, HRAS, CEBPD,
MLX, ABCD3, PTCH1, VEZF1, WTAP, MAFF, TNFAIP3, GRIN1, XIAP, CSNK2A1, GEM, CASP6, CHRNA4, TEK, SYT11, PRKCB, HLA-G, EYA2, GNB4, STAR, NOL3, GPX2, APP, THBS1, ALAS2,
MXD1, NR2F2, GRIA3, RELN, NTNG1, TFPI, ANO3, CABYR, RYR3, BICD2, ID3, LIN7B, SLCO4C1, RASGRP2, RAC1, TAC1, SREBF2, CDH1, COL6A3, LYN, ARHGDIA, XRCC5, HOXA2, HEYL, HSPB1,
ULK2, HSPB2, FABP1, ENO3, COX4I1, KCNMA1, BCL2L11

Link: http://ctdbase.org/detail.go?type=disease&acc=MESH:D002526
